PC(20:1(11Z)/22:5(7Z,10Z,13Z,16Z,19Z))
Homo sapiens, Harmonizome dataset HMDB Metabolites of Enzymes

Link: http://www.hmdb.ca/metabolites/HMDB08320
Set type: metabolite
Association: protein-metabolite associations by manual literature curation
Measurement: association by literature curation

Genes (77):
- PLSCR3 (phospholipid scramblase 3)
- PLA2G4A (phospholipase A2 group IVA)
- PLD4 (phospholipase D family member 4)
- LPCAT3 (lysophosphatidylcholine acyltransferase 3)
- LRAT (lecithin retinol acyltransferase)
- PLA2G4C (phospholipase A2 group IVC)
- LPCAT1 (lysophosphatidylcholine acyltransferase 1)
- ARFGAP1 (ARF GTPase activating protein 1)
- ATP8B2 (ATPase phospholipid transporting 8B2)
- SCGB1A1 (secretoglobin family 1A member 1)
- ATP8A2 (ATPase phospholipid transporting 8A2)
- PLA2G2A (phospholipase A2 group IIA)
- PCTP (phosphatidylcholine transfer protein)
- PLD2 (phospholipase D2)
- PLA2G4E (phospholipase A2 group IVE)
- ATP10A (ATPase phospholipid transporting 10A (putative))
- ATP11B (ATPase phospholipid transporting 11B (putative))
- PLB1 (phospholipase B1)
- PLA2G2D (phospholipase A2 group IID)
- PLD3 (phospholipase D family member 3)
- PITPNM3 (PITPNM family member 3)
- PLA2G15 (phospholipase A2 group XV)
- ATP8B4 (ATPase phospholipid transporting 8B4 (putative))
- PITPNA (phosphatidylinositol transfer protein alpha)
- PLA2G2C (phospholipase A2 group IIC)
- PITPNM1 (phosphatidylinositol transfer protein membrane associated 1)
- PLCD3 (phospholipase C delta 3)
- BDH1 (3-hydroxybutyrate dehydrogenase 1)
- PEMT (phosphatidylethanolamine N-methyltransferase)
- PLA2G12A (phospholipase A2 group XIIA)
- ATP8B3 (ATPase phospholipid transporting 8B3)
- ATP8A1 (ATPase phospholipid transporting 8A1)
- CHKA (choline kinase alpha)
- PLD1 (phospholipase D1)
- CHPT1 (choline phosphotransferase 1)
- PITPNM2 (phosphatidylinositol transfer protein membrane associated 2)
- PLA2G12B (phospholipase A2 group XIIB)
- ATP10B (ATPase phospholipid transporting 10B (putative))
- PLSCR1 (phospholipid scramblase 1)
- ABCB4 (ATP binding cassette subfamily B member 4)
- ATP11A (ATPase phospholipid transporting 11A)
- PLA2G10 (phospholipase A2 group X)
- PLA2G4F (phospholipase A2 group IVF)
- PLA2G5 (phospholipase A2 group V)
- ATP10D (ATPase phospholipid transporting 10D (putative))
- PCYT1B (phosphate cytidylyltransferase 1B, choline)
- PLA2G3 (phospholipase A2 group III)
- PLA2G4D (phospholipase A2 group IVD)
- PLSCR2 (phospholipid scramblase 2)
- SGMS2 (sphingomyelin synthase 2)
- PEBP4 (phosphatidylethanolamine binding protein 4)
- PLSCR5 (phospholipid scramblase family member 5)
- PLSCR4 (phospholipid scramblase 4)
- PITPNB (phosphatidylinositol transfer protein beta)
- ATP8B1 (ATPase phospholipid transporting 8B1)
- PTDSS1 (phosphatidylserine synthase 1)
- CEPT1 (choline/ethanolamine phosphotransferase 1)
- PLA2G1B (phospholipase A2 group IB)
- APOA5 (apolipoprotein A5)
- PLTP (phospholipid transfer protein)
- LCAT (lecithin-cholesterol acyltransferase)
- PLD6 (phospholipase D family member 6)
- LYPLA2 (lysophospholipase 2)
- MOGAT2 (monoacylglycerol O-acyltransferase 2)
- PLA2G4B (phospholipase A2 group IVB)
- ATP11C (ATPase phospholipid transporting 11C (ATP11C blood group))
- ATP9A (ATPase phospholipid transporting 9A)
- PEBP1 (phosphatidylethanolamine binding protein 1)
- PLA2G6 (phospholipase A2 group VI)
- PNPLA6 (patatin like domain 6, lysophospholipase)
- LYPLA1 (lysophospholipase 1)
- CLC (Charcot-Leyden crystal galectin)
- PLA2G2E (phospholipase A2 group IIE)
- LPCAT2 (lysophosphatidylcholine acyltransferase 2)
- SGMS1 (sphingomyelin synthase 1)
- PCYT1A (phosphate cytidylyltransferase 1A, choline)
- PLA2G2F (phospholipase A2 group IIF)
